M band
Gallus gallus, Gene Ontology annotations

The midline of aligned thick filaments in a sarcomere; location of specific proteins that link thick filaments. Depending on muscle type the M band consists of different numbers of M lines.

Identifier: GO:0031430
Synonyms: M disc; mesophragma
Parent terms: is a cellular anatomical structure; part of A band
Aspect: cellular component
Evidence codes: IBA biological aspect of ancestor; IDA direct assay; IEA electronic annotation

Genes annotated directly (1):
- LMOD2 (leiomodin 2): colocalizes with, IDA PMID:20736303; IBA; IEA | located in, IEA

Genes annotated directly: located in, IEA (7):
- BBS5 (Bardet-Biedl syndrome 5)
- LRRC39 (leucine rich repeat containing 39)
- NBR1 (NBR1, autophagy cargo receptor)
- OBSCN (obscurin, cytoskeletal calmodulin and titin-interacting RhoGEF)
- PPP2R5A (protein phosphatase 2 regulatory subunit B'alpha)
- SPTBN1 (spectrin beta, non-erythrocytic 1)
- TRIM63 (tripartite motif containing 63)

Genes annotated directly: is active in, IBA (5):
- A0A8V0YA44
- IGFN1 (immunoglobulin-like and fibronectin type III domain containing 1)
- MYBPC2 (myosin binding protein C, fast type)
- MYBPC3 (myosin binding protein C3)
- MYBPHL (myosin binding protein H like)

Genes annotated directly: is active in, IBA | located in, IEA (5):
SMPX MYOM3 MYOM2 LMOD3 MYOM1
